Gene set: telomere organization
Species: Homo sapiens
Database: Harmonizome dataset GO Biological Process Annotations 2025
Description: A process that is carried out at the cellular level which results in the assembly, arrangement of constituent parts, or disassembly of telomeres, terminal regions of a linear chromosome that include the telomeric DNA repeats and associated proteins. (Gene Ontology, GO_0032200)
Link: http://amigo.geneontology.org/amigo/term/GO:0032200
Set type: biological process
Association: gene-biological process associations from curated gene annotations
Measurement: association by literature curation

Genes (62):
- DCLRE1B (DNA cross-link repair 1B)
- PRKDC (protein kinase, DNA-activated, catalytic subunit)
- APEX1 (apurinic/apyrimidinic endodeoxyribonuclease 1)
- RECQL4 (RecQ like helicase 4)
- RUVBL1 (RuvB like AAA ATPase 1)
- RAD50 (RAD50 double strand break repair protein)
- ACD (ACD shelterin complex subunit and telomerase recruitment factor)
- PARP3 (poly(ADP-ribose) polymerase family member 3)
- PARP1 (poly(ADP-ribose) polymerase 1)
- DNA2 (DNA replication helicase/nuclease 2)
- SERPINA2 (serpin family A member 2 (gene/pseudogene))
- H3C7 (H3 clustered histone 7)
- TINF2 (TERF1 interacting nuclear factor 2)
- H3-3B (H3.3 histone B)
- MRE11 (MRE11 double strand break repair nuclease)
- TERT (telomerase reverse transcriptase)
- UCHL5 (ubiquitin C-terminal hydrolase L5)
- INO80 (INO80 complex ATPase subunit)
- YY1 (YY1 transcription factor)
- XRCC6 (X-ray repair cross complementing 6)
- ZNF365 (zinc finger protein 365)
- TERF2 (telomeric repeat binding factor 2)
- RTEL1 (regulator of telomere elongation helicase 1)
- INO80D (INO80 complex subunit D)
- XRCC5 (X-ray repair cross complementing 5)
- BLM (BLM RecQ like helicase)
- POT1 (protection of telomeres 1)
- TFPT (TCF3 fusion partner)
- NHEJ1 (non-homologous end joining factor 1)
- ARTN (artemin)
- ERCC4 (ERCC excision repair 4, endonuclease catalytic subunit)
- HUS1 (HUS1 checkpoint clamp component)
- ZNF827 (zinc finger protein 827)
- INO80E (INO80 complex subunit E)
- TERF2IP (TERF2 interacting protein)
- LTO1 (LTO1 maturation factor of ABCE1)
- HUS1B (HUS1 checkpoint clamp component B)
- DCLRE1C (DNA cross-link repair 1C)
- FBXO4 (F-box protein 4)
- ATM (ATM serine/threonine kinase)
- ACTR5 (actin related protein 5)
- LRIF1 (ligand dependent nuclear receptor interacting factor 1)
- POLR1B (RNA polymerase I subunit B)
- H4C15 (H4 clustered histone 15)
- ACTR8 (actin related protein 8)
- PTGES3 (prostaglandin E synthase 3)
- SP100 (SP100 nuclear body protein)
- HMBOX1 (homeobox containing 1)
- MCRS1 (microspherule protein 1)
- DOT1L (DOT1 like histone lysine methyltransferase)
- ACTL6A (actin like 6A)
- RAD51D (RAD51 paralog D)
- STN1 (STN1 subunit of CST complex)
- RPA3 (replication protein A3)
- NFRKB (nuclear factor related to kappaB binding protein)
- POLR1A (RNA polymerase I subunit A)
- INO80B (INO80 complex subunit B)
- WRN (WRN RecQ like helicase)
- INO80C (INO80 complex subunit C)
- CTC1 (CST telomere replication complex component 1)
- RUVBL2 (RuvB like AAA ATPase 2)
- TERF1 (telomeric repeat binding factor 1)
